prostate carcinoma in situ
Danio rerio, Alliance of Genome Resources disease annotations

An in situ carcinoma that is located in the prostate.

Identifier: DOID:8634
Synonyms: carcinoma in situ of prostate; Intraepithelial Prostatic Neoplasias; Prostatic Intraepithelial Neoplasia; Prostatic Intraepithelial Neoplasm; Prostatic Intraepithelial Neoplasms
Parent terms: is a prostate carcinoma; is a in situ carcinoma
Evidence codes: IEA electronic annotation

Associated genes (52):
- csf1rb (colony stimulating factor 1 receptor, b): marker via orthology, IEA based on CSF1R (Hsa)
- timp4.1 (TIMP metallopeptidase inhibitor 4, tandem duplicate 1): marker via orthology, IEA based on TIMP4 (Hsa)
- ptgs2b (prostaglandin-endoperoxide synthase 2b): marker via orthology, IEA based on PTGS2 (Hsa)
- cdkn1ba (cyclin dependent kinase inhibitor 1Ba): marker via orthology, IEA based on CDKN1B (Hsa)
- phb1 (prohibitin 1): marker via orthology, IEA based on PHB1 (Hsa)
- carm1 (coactivator associated arginine methyltransferase 1): marker via orthology, IEA based on CARM1 (Hsa)
- cyp19a1a (cytochrome P450 family 19 subfamily A member 1a): implicated via orthology, IEA based on CYP19A1 (Hsa)
- st14a (ST14 transmembrane serine protease matriptase a): marker via orthology, IEA based on ST14 (Hsa)
- esr2a (estrogen receptor 2a): implicated via orthology, IEA based on Esr2 (Rno)
- timp4.3 (TIMP metallopeptidase inhibitor 4, tandem duplicate 3): marker via orthology, IEA based on TIMP4 (Hsa)
- btg2 (BTG anti-proliferation factor 2): marker via orthology, IEA based on BTG2 (Hsa)
- gstp1.2 (glutathione S-transferase pi 1.2): marker via orthology, IEA based on Gstp1 (Rno)
- rela (RELA proto-oncogene, NF-kB subunit a): marker via orthology, IEA based on RELA (Hsa)
- flt1 (fms related receptor tyrosine kinase 1): marker via orthology, IEA based on FLT1 (Hsa)
- slc30a4 (solute carrier family 30 member 4): marker via orthology, IEA based on SLC30A4 (Hsa)
- csf1ra (colony stimulating factor 1 receptor, a): marker via orthology, IEA based on CSF1R (Hsa)
- lef1 (lymphoid enhancer binding factor 1): marker via orthology, IEA based on LEF1 (Hsa)
- esr2b (estrogen receptor 2b): implicated via orthology, IEA based on Esr2 (Rno)
- aurka (aurora kinase A): marker via orthology, IEA based on AURKA (Hsa)
- creb3l4 (cAMP responsive element binding protein 3 like 4): marker via orthology, IEA based on CREB3L4 (Hsa)
- esr1 (estrogen receptor 1): implicated via orthology, IEA based on Esr1 (Rno)
- amacr (alpha-methylacyl-CoA racemase): marker via orthology, IEA based on AMACR (Hsa)
- timp4.2 (TIMP metallopeptidase inhibitor 4, tandem duplicate 2): marker via orthology, IEA based on TIMP4 (Hsa)
- atm (ATM serine/threonine kinase): marker via orthology, IEA based on ATM (Hsa)
- zgc:92313 (zgc:92313): marker via orthology, IEA based on PRSS8 (Hsa)
- fgf6a (fibroblast growth factor 6a): marker via orthology, IEA based on FGF6 (Hsa)
- lrp1aa (low density lipoprotein receptor-related protein 1Aa): marker via orthology, IEA based on Lrp1 (Rno)
- fgf8a (fibroblast growth factor 8a): implicated via orthology, IEA based on FGF8 (Hsa)
- rxraa (retinoid X receptor, alpha a): marker via orthology, IEA based on Rxra (Rno)
- ptgs2a (prostaglandin-endoperoxide synthase 2a): marker via orthology, IEA based on PTGS2 (Hsa)
- map2k6 (mitogen-activated protein kinase kinase 6): marker via orthology, IEA based on MAP2K6 (Hsa)
- fgf8b (fibroblast growth factor 8b): implicated via orthology, IEA based on FGF8 (Hsa)
- gstp1.1 (glutathione S-transferase pi 1.1): marker via orthology, IEA based on Gstp1 (Rno)
- fzd4 (frizzled class receptor 4): marker via orthology, IEA based on FZD4 (Hsa)
- map2k4b (mitogen-activated protein kinase kinase 4b): marker via orthology, IEA based on MAP2K4 (Hsa)
- tp63 (tumor protein p63): marker via orthology, IEA based on TP63 (Hsa)
- hdac1 (histone deacetylase 1): marker via orthology, IEA based on HDAC1 (Hsa)
- igf1 (insulin like growth factor 1): marker via orthology, IEA based on Igf1 (Rno)
- rxrab (retinoid x receptor, alpha b): marker via orthology, IEA based on Rxra (Rno)
- map2k4a (mitogen-activated protein kinase kinase 4a): marker via orthology, IEA based on MAP2K4 (Hsa)
- areg (amphiregulin): marker via orthology, IEA based on AREG (Hsa)
- cdkn1bb (cyclin dependent kinase inhibitor 1Bb): marker via orthology, IEA based on CDKN1B (Hsa)
- map2k7 (mitogen-activated protein kinase kinase 7): marker via orthology, IEA based on MAP2K7 (Hsa)
- st14b (ST14 transmembrane serine protease matriptase b): marker via orthology, IEA based on ST14 (Hsa)
- lrp1ab (low density lipoprotein receptor-related protein 1Ab): marker via orthology, IEA based on Lrp1 (Rno)
- fgf6b (fibroblast growth factor 6b): marker via orthology, IEA based on FGF6 (Hsa)
- cyp19a1b (cytochrome P450 family 19 subfamily A member 1b): implicated via orthology, IEA based on CYP19A1 (Hsa)
- smad4a (SMAD family member 4a): marker via orthology, IEA based on SMAD4 (Hsa)
- prss60.3 (serine protease 60.3): marker via orthology, IEA based on PRSS8 (Hsa)
- smad4b (SMAD family member 4b): marker via orthology, IEA based on SMAD4 (Hsa)
- aurkb (aurora kinase B): marker via orthology, IEA based on AURKB (Hsa)
- apex1 (apurinic/apyrimidinic endodeoxyribonuclease 1): marker via orthology, IEA based on APEX1 (Hsa)
